Disease: Stevens-Johnson syndrome
Species: Danio rerio
Database: Alliance of Genome Resources disease annotations
Description: A skin disease that is characterized by ulceration of less than 10 percent of the surface area of the body. The disease is often precipitated by the use of medications, such as antibiotics or antiepileptics, or onset of infection.
Identifier: DOID:0050426
Synonyms: drug-induced Stevens-Johnson syndrome; Lyell's Syndrome; Lyell's Syndromes; Lyell Syndrome; Mycoplasma Induced Stevens Johnson Syndrome; Nonstaphylococcal Scalded Skin Syndrome
Parent terms: is a erythema multiforme; is a syndrome; is a Drug Eruptions; is a stomatitis
Evidence codes: IEA electronic annotation

Associated genes (19):
- tnfa (tumor necrosis factor a (TNF superfamily, member 2)): marker via orthology, IEA based on TNF (Hsa)
- mhc1zba (major histocompatibility complex class I ZBA): implicated via orthology, IEA based on HLA-B (Hsa); IEA based on HLA-A (Hsa), HLA-B (Hsa)
- mhc1zea (major histocompatibility complex class I ZEA): implicated via orthology, IEA based on HLA-A (Hsa), HLA-B (Hsa); IEA based on HLA-B (Hsa)
- gstm.2 (glutathione S-transferase mu tandem duplicate 2): implicated via orthology, IEA based on GSTM1 (Hsa)
- tnfb (tumor necrosis factor b (TNF superfamily, member 2)): marker via orthology, IEA based on TNF (Hsa)
- mhc1zca (major histocompatibility complex class I ZCA): implicated via orthology, IEA based on HLA-A (Hsa), HLA-B (Hsa); IEA based on HLA-B (Hsa)
- mhc1uma (major histocompatibility complex class I UMA): implicated via orthology, IEA based on HLA-B (Hsa); IEA based on HLA-A (Hsa), HLA-B (Hsa)
- mhc2dgb (major histocompatibility complex class II DGB gene): implicated via orthology, IEA based on HLA-DQB1 (Hsa)
- clu (clusterin): marker via orthology, IEA based on CLU (Hsa)
- mhc1zda (major histocompatibility complex class I ZDA): implicated via orthology, IEA based on HLA-B (Hsa); IEA based on HLA-A (Hsa), HLA-B (Hsa)
- mhc1uba (major histocompatibility complex class I UBA): implicated via orthology, IEA based on HLA-A (Hsa), HLA-B (Hsa); IEA based on HLA-B (Hsa)
- gstm.1 (glutathione S-transferase mu, tandem duplicate 1): implicated via orthology, IEA based on GSTM1 (Hsa)
- mhc2dcb (major histocompatibility complex class II DCB gene): implicated via orthology, IEA based on HLA-DQB1 (Hsa)
- nfkbiz (nuclear factor of kappa light polypeptide gene enhancer in B-cells inhibitor, zeta): implicated via orthology, IEA based on Nfkbiz (Mmu)
- mhc2dbb (major histocompatibility complex class II DBB gene): implicated via orthology, IEA based on HLA-DQB1 (Hsa)
- mhc1zja (major histocompatibility complex class I ZJA): implicated via orthology, IEA based on HLA-B (Hsa); IEA based on HLA-A (Hsa), HLA-B (Hsa)
- mhc2d8.45b1 (major histocompatibility complex class II d8.45b1): implicated via orthology, IEA based on HLA-DQB1 (Hsa)
- mhc1zfa (major histocompatibility complex class I ZFA): implicated via orthology, IEA based on HLA-A (Hsa), HLA-B (Hsa); IEA based on HLA-B (Hsa)
- mhc2dab (major histocompatibility complex class II DAB gene): implicated via orthology, IEA based on HLA-DQB1 (Hsa)
